# 1-alkyl-2-acetylglycerophosphocholine esterase activity

Organism: Homo sapiens
Source: Gene Ontology annotations
Aspect: molecular function
Evidence codes: EXP inferred from experiment; IBA biological aspect of ancestor; IDA direct assay; IEA electronic annotation; ISS sequence or structural similarity; NAS non-traceable author statement; TAS traceable author statement

Catalysis of the reaction: a 1-O-alkyl-2-acetyl-sn-glycero-3-phosphocholine + H2O = 1-O-alkyl-sn-glycero-3-phosphocholine + acetate + H+.

Genes annotated directly (9):
- ABHD3 (abhydrolase domain containing 3, phospholipase): enables, IEA
- ASPG (asparaginase): enables, IEA; ISS
- LCAT (lecithin-cholesterol acyltransferase): enables, IDA PMID:8016111; IEA
- PAFAH1B2 (platelet activating factor acetylhydrolase 1b catalytic subunit 2): enables, IEA; ISS; IBA
- PAFAH1B3 (platelet activating factor acetylhydrolase 1b catalytic subunit 3): enables, IEA; ISS; IBA
- PAFAH2 (platelet activating factor acetylhydrolase 2): enables, EXP PMID:9494101; TAS; IEA; ISS; 1 more
- PLA2G10 (phospholipase A2 group X): enables, IDA PMID:16962371; IEA
- PLA2G6 (phospholipase A2 group VI): enables, ISS; IEA
- PLA2G7 (phospholipase A2 group VII): enables, IDA PMID:10066756; IDA PMID:10504265; IDA PMID:11590221; IDA PMID:16371369; 7 more

Complexes and other annotated entities (3):
- Platelet-activating factor acetylhydrolase IB complex, alpha1-alpha1 variant: enables, NAS PMID:15572112
- Platelet-activating factor acetylhydrolase IB complex, alpha1-alpha2 variant: enables, NAS PMID:15572112
- Platelet-activating factor acetylhydrolase IB complex, alpha2-alpha2 variant: enables, NAS PMID:15572112

Identifier: GO:0003847
Synonyms: 1-alkyl-2-acetyl-sn-glycero-3-phosphocholine acetohydrolase activity; 2-acetyl-1-alkylglycerophosphocholine esterase activity
Parent terms: is a carboxylic ester hydrolase activity
